# nuclear-transcribed mRNA poly(A) tail shortening (GO:0000289)

Organism: Saccharomyces cerevisiae
Source: YeastEnrichr library GO Biological Process 2018
Set type: genes annotated to a Gene Ontology biological process

Genes (9):
- PAN3 (PAN-complex poly(A)-binding subunit PAN3)
- CCR4 (CCR4-NOT core exoribonuclease subunit CCR4)
- CDC36 (CCR4-NOT core subunit CDC36)
- NOT3 (CCR4-NOT core subunit NOT3)
- POP2 (CCR4-NOT core DEDD family RNase subunit POP2)
- NOT5 (CCR4-NOT core subunit NOT5)
- CDC39 (CCR4-NOT core subunit CDC39)
- VTS1 (Vts1p)
- PAN2 (poly(A)-specific ribonuclease)
